Organism: Homo sapiens
Source: TISSUES (Jensen lab), knowledge channel; confidence from 1 to 5
Aspect: BrendaTissueOBO

Genes annotated directly: confidence 4, UniProtKB-RC (2584):
RPL15, SSBP3, SYK, BOK, USP32, CSPP1, ATP1A1, PARD6A, SH3KBP1, NHERF1, ESPL1, IL4R, SENP5, NCSTN, CNNM3, TBCB, WDR13, SUPT20H, VANGL1, SPTBN1, RPLP2, GORASP2, LSM14A, RPS8, CLASP1,
ATF1, PCNT, DNM2, ITCH, PEX1, SPRY2, ZC3H4, MICAL1, LDHB, COL6A2, MOCS2, MLKL, HCLS1, EPOR, MRPS16, F2RL3, NCOR1, GRB10, TSFM, BRD3, TMED10, BCAP31, ODF2, RBM15, AHCTF1,
SMC5, ZNF598, RBL2, ARFGEF2, KCNAB2, IFT140, EIF4B, SLC22A5, R3HDM1, XRCC4, PLCL2, MTREX, BRCA1, SNX15, RETREG2, MINK1, WDR70, ZBTB20, TJP2, FEN1, AFTPH, KAT7, SEC24B, PARD3, YIF1B,
TGFBR3L, PLXNB1, PBRM1, TAF4, ZFAND5, ALG9, CEP89, DOCK4, POC5, PSD4, EMC1, L3MBTL3, ING5, PTPRJ, LMNB1, HSPD1, SRP72, MTFR1L, ZBTB5, ANLN, NFU1, CDCA5, TLE3, DGCR8, SORT1,
AKT1S1, USP24, UBE4B, CD180, MAF1, COG6, VEZF1, PARP1, SURF2, VDAC2, RBM14, CIC, UXS1, EIF2AK2, WDR77, CD7, CBX5, GMPS, DIP2B, NFIX, GPS1, ELF2, USP47, ITGA2B, EVI2B,
MKI67, LNPK, PSMA3, ATF4, FTSJ3, CRKL, MRPL16, NT5E, ZBTB7A, FLI1, COIL, LMTK2, LRWD1, BCL3, UBR2, RC3H2, ATP5ME, XRCC5, ZC3H7B, FXR2, DEF6, TTC7A, EIF5, RPS17, BCR,
AP1AR, ELMO1, KCTD12, ZNF462, RRM2, AMPD3, PPP4R3A, PTPRK, TAF6, ST6GAL1, PPM1A, SNRPA1, ROBO3, RPS6KC1, PPP6R3, NKTR, PTPN18, PHC2, EIF3J, DENR, MARF1, SKI, POLR2H, RFX1, LMBR1,
TSC2, RNF213, JMJD1C, ANAPC2, WTAP, KANSL1, RUNX1T1, BMP2K, PANK4, YRDC, RAB11FIP1, REPS1, HDGF, SMG6, PDLIM1, CHD1, VAV3, TET1, PCSK7, G3BP1, PML, HSDL1, EIF3G, WDCP, EHBP1L1,
PANK1, CUX1, TAF9B, ATG7, PAG1, CDC40, VPS50, TBC1D25, PRRC2B, ATP11B, NPM1, ZNF701, CHEK1, MTMR14, CDKN2AIP, CRAMP1, ILF3, TOB1, STX7, SPN, TSR3, CLEC4E, ANKS1A, ERF, ACTL8,
PHF23, BBX, SG223_HUMAN, PRKDC, RAVER1, PDAP1, SNX2, MYDGF, ZFYVE19, TIMM50, ISL2, POLR1G, PABPN1, WBP11, ARHGAP32, ZYX, TNFAIP3, CPSF4, PDS5B, LRCH3, MGA, NISCH, RSPO4, CDK1, DDX21,
FLVCR1, FGD3, SACS, TOPBP1, AKAP1, MED12, AAK1, TACC1, POLR2A, MT-ND2, SF3B2, ITPR3, DOCK10, EIF4G2, MLLT3, P2RY11, BCL11A, CCDC86, KDM2B, ATP5F1B, PSME3, CD226, SMN1, HSD17B4, TUBA1C,
GATA3, ITGA6, ARHGAP4, UTP18, MED14, ZNF180, PPP6R1, RREB1, ESYT1, RCC2, TRAFD1, TMCC1, CSNK1G2, PHYH, PLEKHA1, ARHGAP22, NET1, SAP30L, POMP, CORO7-PAM16, PPP1R35, EIF2B4, RBM12, PRIMPOL, SYCE2,
IRAK4, MAP1S, JAKMIP2, FBXO4, PSMD5, HUWE1, ASMTL, TAF7, CCND3, BET1L, TRMT61A, PTPRU, ATL2, HASPIN, PLXNA1, USP16, VIPAS39, BRAF, RBM15B, TP53BP2, MVB12A, TRIM24, PSMD2, HJURP, CREB1,
CIRSR, RYBP, CHTF8, PURB, CEP162, NPHP3, LNPEP, THEMIS, NUMA1, CREBBP, CFAP44, DLX4, MYBL2, MRPL4, SUPT7L, TMIGD2, ARAF, STRN4, KANSL3, TLR9, EP300, EIF3D, CAMSAP1, LDB1, EOMES,
TMED9, ZC3HC1, HDLBP, LRRFIP1, DAD1, CNTNAP2, PHLDB2, NFKB2, YEATS2, MARK3, NOP56, EPB41, FXR1, CD28, PMPCB, PIK3R1, ELAVL1, MRTFB, TLE1, PRKCA, RSBN1L, PTK7, SEPTIN5, SLC39A6, NDRG3,
ABL2, RERE, RGCC, RPS7, CD1B, SF1, FCRLA, FOXD3, MBD3, MLST8, TANC2, PI4KB, TRIP12, SLC19A1, GPKOW, SPATS2, DBNL, GRIPAP1, SBF1, RNF168, CKAP5, HMGA1, TBC1D10C, ITPKB, ACLY,
RANBP3, EIF2B5, GRSF1, NFATC2, LARP7, HBEGF, MDN1, PIP4P2, TMEM87A, TRIM13, PPAN, PKN1, DOCK7, MRTFA, ZNF706, SNAPC5, CDC37L1, RALGAPB, LASP1, CHD9, ESF1, MPHOSPH6, GBP5, YBX3, HDAC9,
CDK13, YBX1, DMXL2, RBMS2, SRPK2, HELB, PI4K2A, ANKLE2, CCNH, RBM25, SIVA1, IPO5, IK, DENND4A, PEBP1, SUGP1, C1orf198, NDUFAB1, POU2AF1, ESYT2, PNKP, DBN1, PDE4A, LATS1, ATF7IP,
KIF13B, GRB2, PXK, MYO18A, HNRNPK, KIF22, TBC1D22A, FNIP1, PRKAR1A, KDM3B, C2CD2L, LZTS1, TFEC, PANK2, TTLL4, TLN1, PCBP1, RBM38, SLBP, PAK4, DPH2, PDIA6, PXN, BTN3A2, MPZL1,
TXNL4A, EMD, NCKIPSD, SESN1, NBN, SRC, GAPDH, H4C16, DNAJC19, E4F1, EZH2, SRRM1, GMEB2, GOLGB1, STXBP5, IBTK, CEP43, SIPA1L3, SLC2A4, GBP1, BIN2, ILDR1, SOCS2, RNF14, HMBOX1,
TARDBP, DMTF1, ZHX3, ARHGEF16, ASPM, SMC1A, FRAS1, BPTF, ATP11C, HDAC1, SLC5A10, NTRK1, NEK9, ZNF639, GIT2, RAB3IP, NECTIN1, FARSA, BUD13, SDE2, ZNF777, SASS6, SP3, TDRD3, FMNL1,
ARSK, ITGA4, IP6K2, SCML2, DCLRE1C, ARHGAP39, CTNNB1, INTS10, CEP131, TRPM2, GPI, CYB561D2, MON1A, UBR5, RPP30, SYMPK, DCAF8, CDR2, INCENP, CSTF2, CTDSPL2, ITPRID2, LAS1L, CLASP2, WWOX,
ELF4, EEF1G, CTU2, CENPV, SPAG5, TLR1, POM121C, MPRIP, FIP1L1, USO1, DHX32, FAM8A1, RNF34, CDV3, UTRN, TLK2, SEPSECS, TPPP, CDT1, STOML2, GPHN, CNOT12, FAM13A, IRF2BP2, ITGB2,
TRAF3, RICTOR, AP3B2, NAB2, MIA3, ATF2, UBN1, TOM1L1, AKAP11, CD96, PSMD11, PROM2, TFEB, H1-5, PPP6R2, CDK11B, SKAP1, CAMK4, EIF3F, RPS19BP1, MUS81, AAGAB, TMEM184B, ENO1, WDR33,
BUB1, SOCS1, SAMD1, H4C4, ARFGEF1, SLC3A2, NUF2, PGM1, NCAPD2, PSMC1, CDK6, PLSCR1, CBFA2T2, SYTL1, ADARB1, ATRIP, FOXN3, DDX42, BRD1, PSEN1, RIPK1, GMIP, RNF208, FANCE, RPL18A,
CCNYL1, ADGRE5, EIF2S2, NSD2, FRMPD4, MMACHC, ARHGEF11, RIOK2, CACYBP, FNIP2, IRS1, SRPX2, EIF3A, MDP1, ARPC1B, PPP1R13L, MYH10, PTPRS, PPFIBP1, NOL9, TLK1, SLAMF6, PLXNB2, BATF3, MTMR2,
USP36, ANKRD17, TMEM192, CDCA7L, SNAPIN, XRN2, DNAJA2, ABRAXAS2, XPO6, NLRP1, PTPRF, GCSAM, SMG7, MCM3AP, ETV3, NELFB, DUS3L, RPL37, PCBP2, TP53I11, EIF3B, RRP1B, SLC25A5, ANTXR1, ACBD3,
N4BP2, ANKRD27, WAC, AMBRA1, LPXN, CLCN7, SIPA1L2, IL1B, RFC1, MSL3, IL27RA, USP14, CAPNS1, CLMN, SNX5, ELOA, CDC42EP4, CCDC88B, RANBP2, PJA1, EDC4, ARVCF, ADD3, PSMF1, MYBBP1A,
NKAP, RFX7, EIF4EBP1, ICE1, MCL1, DNAJA1, PACS1, PPA2, WBP1L, EMSY, YAP1, PAK1, BCCIP, PFKFB3, EXOSC9, IL2RG, TJP3, HDAC4, BOD1L1, UBA1, PDZD8, SF3A3, MIDEAS, POU2F1, RANGAP1,
NCAPG, PSMD1, NONO, TAF3, CD3G, RCOR1, MANF, HACD3, TXNDC9, BRD8, OXSR1, SH3BP1, CORO1A, TENM4, ARHGEF1, ZZEF1, KANK1, BSG, ATG4B, SLA, HYOU1, STK4, NEDD1, PI4KA, MYO18B,
PAX5, ARID4B, DNM1L, CNPPD1, ARAP1, ATP5IF1, RAPGEF2, MLH1, ACACA, RPS6KA5, SIGLEC6, TM9SF3, RALBP1, SRSF10, CERT1, TSC22D1, ZHX1, TTF1, PRKCD, SF3A1, BLTP2, BIN1, UBE2O, PRDX4, TBC1D12,
CD83, ZFPM1, MAFK, ANP32A, DOCK2, KDM4B, VDAC1, FOXO3, TEC, METTL3, RAP1GAP2, RABGEF1, SYNJ1, STIL, GOLGA4, PJA2, FADD, SMAD2, DNMT1, EIF4ENIF1, LSP1, ZNF638, ATP5F1A, SASH3, CSNK1E,
GSK3A, JPT1, MTA2, SERPINB6, TPMT, SPATA2, CANX, HSD17B11, ARHGAP30, G3BP2, LAT, ABRAXAS1, EEF1D, PRKAR1B, TRMT2A, SKA3, DDX41, DDX20, PCYT1A, CSNK1D, STIP1, PWP1, NOP14, B2M, AKAP8,
CALM3, STK38, HERC2, SETBP1, NUP214, LYAR, SLC12A4, HMG20A, SLC24A1, GAS7, UTP3, SMNDC1, EBAG9, NADK, MCM4, ZNF7, TDRD7, SCP2, CAP1, CR2, ZMYM5, PON3, KCNH2, RELT, BRSK2,
NEO1, SYNE1, BZW1, SLK, TGS1, LAMTOR1, YWHAG, OTUD4, MBD1, KIRREL1, SPTAN1, CBL, PTPRC, BRME1, DDX55, AGTPBP1, HEBP2, WDHD1, ADI1, MLEC, B4DQ47_HUMAN, PPFIA3, AKNA, TAF1, PRCC,
SUN2, H4C2, ZC3H8, CFL1, DKFZP686D09174.1-001, SMARCA2, ERBIN, SLC25A4, EEF2K, PTPN13, DTNBP1, THOC5, ACTG1, CCDC6, PPIP5K2, NCF2, LIN9, ADAM10, DYNC1I1, NBAS, DYNC1H1, ARMCX3, SARNP, REV3L, CCDC61,
LGALS1, PA2G4, PALLD, CCDC88C, IRF2BP1, POLA2, ZAP70, CHD4, ATP8A1, IQCE, CYFIP1, NSRP1, TNRC6C, SLC39A14, ARHGEF12, TFR2, SMARCD2, ACD, KDM2A, TAGLN2, DNAAF2, VSIR, CTCF, WEE1, AEBP2,
HSPE1, B4GALT2, SSR1, SCN8A, LARP1B, C2CD5, COX6C, BPIFB6, LARP1, COPA, ANAPC5, UBE3A, SRCAP, SLC26A6, SMG9, ACIN1, TBC1D15, LUC7L, MAP7D3, MCM10, FANCI, NEK7, DOCK5, SAC3D1, SAAL1,
KHSRP, SUDS3, NPTN, ATXN7L3, FOXC1, TRPT1, ACE2, CWF19L2, PRPF38A, CRTC1, GORASP1, TBC1D1, SETD1A, TAF1D, TET2, MAGEC2, FAM76B, ZRANB2, HIRIP3, BCL2L2, MAPK6, EGR2, GPSM3, RRP9, CCDC9,
HBS1L, SOCS3, TRAF5, YWHAQ, SSB, NCOA2, RPL14, NUCLEOLIN, ZNF451, CLPX, DDX59, HNRNPUL1, EP400, TRAM1, CD3E, F5, PRKAA1, RALGAPA1, QRICH1, NLK, TP53RK, PRMT3, RAMAC, KLF12, ZFYVE16,
CD40, RBM23, NUP107, MED4, OS9, PSMC4, ABL1, ADAR, PPFIA1, PHF3, WRNIP1, RAET1G, NFRKB, CNOT2, WDTC1, MIER3, ZNF106, ITGB7, TMEM245, CHD7, SELL, NFATC4, TFDP1, SLC7A6OS, PIK3R2,
SCAF11, HSD17B12, DCAF10, KIF21B, SFPQ, RASGRP4, DSG2, ZCCHC8, MYL6, TMEM179B, FRYL, MAVS, MTDH, RNH1, OSBPL11, ARFGAP1, CLK3, MATR3, ZNF362, PALB2, PRRC2C, CPSF6, IMMT, UVSSA, H4C12,
PCYOX1, ELK4, JADE3, CAPG, SEC31A, BABAM1, SAFB2, WRAP53, LARP4, BCLAF1, ICAM3, PPP1R14B, FCHO1, SIRT2, RNF4, B4DMQ9_HUMAN, ZNF395, FLNA, PTMA, NEDD4L, EHD1, DENND1B, STAT5B, FZR1, SH3BGRL3,
WIPF1, RAB1A, PHC1, CDK2, MAP3K10, TMPO, NUP98, FOS, NRAS, RPS6KB1, PIK3C2A, STXBP3, SYNRG, MCM2, ZNF600, PCF11, SLC39A3, NDRG2, ECT2, RSL1D1, ATP1B1, TLE4, CERK, CIRBP, WAS,
GGT1, GPSM1, LARP4B, FRY, CD109, CNOT4, CENPC, MRE11, ABLIM1, CCDC88A, TRAF1, SIX6, CDCA2, KNL1, RAD50, GCN1, IKZF1, AGFG1, XRN1, KLC4, STMN1, SIN3A, XPO4, CRTC2, SHTN1,
PACC1, NOLC1, VIM, RPL26L1, PAK2, RBM34, GTF3C1, NUP35, SPC24, ZDHHC5, DESI2, RBM10, BST2, BCL7C, KCTD7, CHERP, WIPI2, SND1, AP2A1, KIDINS220, TMEM26, FAM234B, N4BP1, NIPBL, MAP3K12,
PDLIM2, MIS18BP1, TNFRSF13C, HIVEP1, HDAC3, PTPN7, CEP250, TRIM28, GATAD2B, GTF2B, CALM1, PPIA, BRAT1, NUP88, IER2, PHF8, ICAM2, IPO4, GTF3C4, HHEX, SMC3, ARHGAP45, NUSAP1, PPP2R5E, CCT8,
SUPT6H, SSBP4, CADM1, CGN, MTMR3, AKT2, RALY, SLC12A6, CXXC5, CNTN6, HNRNPA2B1, CEP72, CLDN12, TXLNA, HPS5, TPD52L2, MPHOSPH9, ARFIP1, ENC1, KPNA4, RADIL, CRTC3, NR3C1, PLEC, OCIAD1,
ZC3H15, ARHGEF2, TOP2A, RER1, PTPRA, APBB2, NASP, ZNF318, NCOA3, MICALL1, SP100, JPT2, OBI1, INF2, GTPBP4, CLPP, TNPO3, BLM, GALNT5, INPP5F, ATP6V1H, RPS24, TNFRSF8, PASK, PRKCI,
SLC35F2, NEMF, ACTB, PRKAR2A, EIF4G3, BARD1, PIKFYVE, MADD, EPB41L5, RPS6KB2, CCAR2, IL10RA, UBR4, CKS1B, IL1RAP, ATP2A3, TBC1D2B, TOPORS, SSU72, SCD, PNISR, MYO5A, TRAPPC3, TRAPPC12, BOP1,
TMEM87B, KDM5C, FAM133B, GSK3B, CENPF, RBBP4, WNK1, PSMA2, VCP, TASOR2, YWHAE, KRI1, PHF14, SRFBP1, PUSL1, ALPL, NSUN2, BCL10, NCBP1, ARHGAP12, TJAP1, DCAF6, H4C13, OSBPL8, RAI1,
STAG2, TKT, NUP153, MTA1, UGGT2, VPS13D, TNIK, MEN1, HNRNPU, FAM114A2, TXLNG, KIF1C, SLC1A4, ZNF652, STK39, CHTF18, FUNDC1, CASKIN2, RIOK1, RNF20, BAHD1, MZT2B, ADAMTS18, ZRANB3, MORC3,
IRF2BPL, CAMK2D, TFIP11, TFG, CPEB4, NCOR2, METTL2B, SLC25A6, PKM, USP13, CTR9, NUCKS1, DCP1B, SUGP2, FOXJ3, ZNF830, PTPRB, MLLT6, CD3D, FYB1, MCM3, ATP7A, NEK4, LIMA1, LRRC47,
SHCBP1, MAPK1, POU3F2, SEPTIN1, SPICE1, HSF1, MCC, C1orf35, VASP, CD1D, DDX51, CKAP2, GPATCH8, STK11IP, C1QBP, PCM1, RELB, TBC1D10B, ECE1, AIP, TGM3, GIGYF1, KRT1, PTPN6, NSMCE2,
SIK2, MED13L, CARMIL1, DNAJC2, ATAD2, STPG1, PKP4, RBMX, NDC1, MTCL1, FKBP10, PHTF1, AKIRIN2, JAM3, FKBP15, RASAL3, BAD, HNRNPH3, PPFIBP2, MBP, MFF, LAX1, GYPC, PIAS1, HDAC2,
SIGLEC5, ENTPD5, BCL2L2-PABPN1, NOB1, TPI1, TRIO, WDR44, PDCD11, SLC25A46, ARHGAP5, PCIF1, MAP4, TSC1, IFT38, RAPGEF1, KSR1, PDE7B, KIF23, DSN1, YARS1, CCDC137, MBD2, HOMEZ, OSBP, ARHGAP19,
FUNDC2, RACK1, ALDOA, ETS1, INO80, JAKMIP1, ITSN1, LRFN1, ITGB1, ZNF184, NFKB1, AGAP2, ZNF232, IMPA1, VAMP4, HNRNPA1, HAUS6, SF3B1, IFI16, ROCK1, GSDMD, PPID, ALB, THY1, GTF3C3,
IGF2BP3, APOBR, TAOK3, AATF, HSPA4, BRPF3, ARHGDIB, EPCAM, CAB39L, BCL11B, PYCARD, LIPE, CIZ1, AKAP9, ARPP21, NOC2L, TNRC18, PRPF6, EPS15L1, PLCG1, TOMM20, KPNB1, NUP62, APC, SIRT1,
CAMSAP2, PFKP, PPM1G, DSP, MAP4K4, MLLT10, KMT2A, RIC1, SMC6, CRYBG1, RNF130, STK10, RIF1, HDC, MARCKSL1, PRKAR2B, PHC3, GFPT1, EPN1, NUP160, SIRT3, TTK, SLC1A5, SAP30, CDC27,
ZBTB3, AFDN, TROAP, PAICS, HSP90AA1, DMAP1, PPIL4, ARHGEF6, EPB41L2, RAB11A, SLC4A7, TCP1, UST, SMARCAD1, GNL3, IWS1, LRRFIP2, RBM39, NOC3L, BAP1, TAOK1, CNKSR2, DEPDC1B, RAF1, KIF1B,
GAPVD1, EAF2, ICAM1, H4C5, PPP4R2, CD247, CEP76, MIER1, RPS3, POU2F2, SYNE2, RNF139, NDUFS3, NARS1, LRPPRC, PTPMT1, FUBP3, HNRNPF, RAB11FIP5, HSPA8, MED24, ADD1, RBBP6, GSDME, CHD8,
ZC3H18, TMX1, TMED1, CALM2, R3HDM2, RCOR3, OSBPL3, TIMELESS, NUFIP2, SOS1, USP42, POLDIP3, ALKBH5, PSRC1, PFKFB2, RRP12, MAST3, NUP133, LAMA5, SORBS3, CPD, SUV39H1, XPO7, MELK, TFRC,
FOXJ2, WDR3, CD82, CLINT1, EI24, APOBEC3G, UFD1, TTLL12, CHRNA1, RABEP1, IGSF8, SCARB1, FNBP4, ANKRD11, DDX54, PFN1, SCAF4, RPTOR, ZC3H11A, DLST, NCAPH, STAT1, SLC9A1, YWHAZ, PUM2,
MAP3K11, ZFC3H1, GTPBP1, CD47, NCAPD3, YWHAB, H4C1, ULBP1, PGK2, MED1, AMPD2, MAST2, AKR1B1, IPO9, TYMS, FAM120A, ZCRB1, KLF16, COG3, CCDC85B, PFAS, PKN2, LIMD1, HMGN3, CLN3,
MAP9, RBM5, FAM169A, CPSF7, PSMD14, AKAP8L, IKZF3, PAX2, UBAP2, RBM27, ARID3A, KDM1A, THUMPD1, EXOC4, NMD3, GLCCI1, CCDC14, DNAJC8, USP8, NEDD9, BRD9, PPIG, SNRNP70, ATG3, SVIL,
RNASE2, SRRT, SSX2IP, ZNF292, ABCC4, HPS4, PTPN4, CCDC97, MIOS, ABHD17A, DOT1L, PLCG2, ZBTB44, NOP58, STIM1, SMN2, RAD54L2, EEF1A1, MAP4K1, CRLF3, INPP4A, RBM3, MAML1, NSL1, CLDN15,
PNN, MPO, USP11, SLC29A1, CCDC28B, PTPRE, SAFB, SSRP1, EDC3, CHMP7, SALL2, PTPRCAP, ULK1, TSHZ3, SON, TCF3, ILRUN, ITGB3, BZW2, SCAMP3, ICE2, GPATCH2, GZMH, ZC3H14, PAPOLG,
CTIF, LEO1, TFDP2, SETMAR, HNRNPH1, H3-3A, HNRNPD, NIPAL3, DLG1, NUP93, SGTA, MAP3K4, UBAP2L, COPB2, KPNA1, FERMT3, NOA1, IFNAR1, PRKAB1, PHACTR3, C1orf174, CD38, BAZ1A, TASOR, STX6,
WDR1, CSTF2T, DHX36, H3BPX4_HUMAN, CCNL2, MTRES1, PRKCQ, NACA2, CLTC, ARID1A, CCNL1, RB1, SEPTIN2, TBC1D5, RIC8A, ZBTB21, ITGA2, HTATSF1, EIF2S1, EGLN1, DNAAF5, PSME2, SMCR8, NCOA5, POLA1,
ARHGAP25, EHBP1, HECA, CHD3, ELF1, ACSL1, PDIA3, SFSWAP, ZMYM2, PHGDH, FLNB, TMEM230, PRG2, CHMP3, COPS7B, CARD11, VPS26B, FOXK2, MED13, PGRMC2, FAT1, PDPK1, RAB3GAP1, RAD23B, GTF2F1,
IPO8, SLC44A2, MATK, SEMA4D, ZKSCAN1, TENT4B, OGFR, JADE1, PLEKHA7, MYC, RTN4, TAPT1, CHAF1A, CDC16, ZMYND8, CLUH, HSPA14, MYO9B, DYNC1I2, TBC1D4, HAUS1, RBBP8, CYBRD1, NDRG1, TMEM131L,
SMARCC2, TCF20, CCT4, ELK1, SBNO1, THRAP3, MYNN, STRIP1, CDK17, RBM14-RBM4, UBXN1, PDE12, MMP17, GOLGA5, IQSEC1, SMC4, PRKACB, H4C11, AXIN1, POLR1A, DOK1, WDR75, RBM6, C9orf78, SLC7A1,
LRCH4, KLC1, CTTN, KTI12, CENPT, RIMS2, ZNF446, NEDD4, UVRAG, LCP1, ADNP, REEP1, B7Z8C9_HUMAN, NCK1, NAGK, RANBP1, CSRP1, EMC3, APEH, USP34, RFTN1, SIRPG, PAGR1, OAZ1, CD207,
SENP3, LSAMP, SMARCC1, TBC1D10A, NOL8, WDR55, LRR1, MKNK2, MPHOSPH8, RPL31, HLTF, CDC25B, TMX2, BLTP3A, MAPK14, DIAPH1, TWF1, LIG3, EIF2A, TOM1, FIS1, ZNRF2, SIPA1L1, TMEM9, GLRX3,
MLL4_HUMAN, TERF2, ARHGAP15, SYNJ2, MTSS2, ZBTB8A, NT5C, ITK, DDX46, TOR3A, EVL, CIAPIN1, NOP2, CXCL2, BCOR, PRKACA, TXN2, PARN, MCM7, HEATR6, NUP50, BRPF1, UBXN7, MSN, RABL6,
HIRA, HEXIM1, ATXN2L, ITGA5, PDS5A, CEP55, PRDM10, DTL, ZNRF1, ZNF536, TMCO1, TOMM22, NFE2L2, RBM17, ARMC1, CLNS1A, NIBAN2, EPS15, MEPCE, PHF6, APBB1IP, SRSF6, SUZ12, NACC1, ZFPM2,
EIF6, HNRNPDL, UPF1, CHAMP1, PPP1R12C, MYADM, HNRNPH2, TDP1, GRIK1, PTGES3, TAL1, OSTF1, CHAF1B, ENGASE, U2SURP, STAU2, ARHGAP35, MECOM, XPOT, PPP1R12A, TBC1D22B, PATL1, CCDC25, CPSF1, TCF7,
RPS2, MIGA2, ITGAL, EFHD2, SRRM2, TP53BP1, STAG1, CACNA1I, PACSIN3, GOLGA8A, RACGAP1, NUP210, PPME1, YAF2, CDK5RAP2, FAM234A, ANKRD13D, YWHAH, DKC1, HECTD4, STUB1, NUP188, SHKBP1, APEX2, PDE11A,
CCNT2, OTUD5, USP9X, HDAC7, CAPN7, BIRC5, VPS35, SH3BP5L, DDX10, CEP70, CDCA8, SPAG9, GAPT, COASY, BRF1, GYS1, LY9, SLC6A6, NACA, KAT5, BIRC2, NFATC1, DBF4, IVNS1ABP, RIC8B,
U2AF1, LDHA, TSLIG2, UNG, DMTN, VCPIP1, OXR1, PELO, DAGLB, ATP13A3, ARFGAP2, DOK2, HELZ, ITGAV, RPSA, SERINC1, MAP3K2, YY1, IQGAP2, RNF113A, CHCHD3, NFIL3, EXOC1, UCKL1, DOCK11,
WAPL, SRSF11, CUL4B, ARPC3, NAP1L4, CBX8, FBXW9, CTPS1, ZNF407, NCAPH2, EEF1B2, DCTN1, PDCD5, KPNA3, CPSF2, USP6NL, GOPC, NAP1L1, GGA2, NLRP12, H4C3, NF1, SLX4, FARP2, ARHGEF7,
ANXA6, SLC23A2, NCOA7, SART1, TPR, TAB1, EAPP, CARMIL2, STT3B, TOB2, KDM6A, PPM1D, RANBP10, MAPRE1, GBF1, SLC2A1, EIF2S3, ANAPC1, SNAPC4, HP1BP3, PHKA2, PRPSAP2, RPRD1B, PGM3, NSFL1C,
IGF2BP2, LMO7, PAPOLA, ABCC1, HMGCS1, IRAG2, TRERF1, AIDA, DYNC1LI1, STRN, SFR1, MEX3B, PTPN11, WIZ, POGZ, PGAM1, BRWD1, EXOSC2, SETX, GAB2, RETREG3, HRNR, WDR7, CD48, NFATC2IP,
ZC3HAV1, ATAD5, LPIN1, ENPP1, SNTB2, MAPT, ARHGAP11A, KIF21A, SEC16A, RNF169, CXCL8, MAT2B, TAF15, FASN, HMGN1, NUMB, RBM33, GIMAP5, SMG1, KISS1, MAP2K2, TPM3, ROCK2, RUNX1, LEMD3,
SHANK3, DDB2, MCM6, CLIP1, CBLL1, RBL1, PUM1, RAP1GAP, DNTTIP1, KLC2, ANKHD1, XPC, SPEN, SQSTM1, CD5, CCT3, DNAJC9, HNRNPA3, BAZ2A, GAS2L1, H3-3B, ACBD5, CDK7, ASF1A, RRP8,
DIDO1, DCAF5, ZFR, TXNRD1, LCP2, BRIP1, YTHDC2, SGPL1, TMF1, SNRK, WDR62, ZNF496, WRN, EIF4G1, CENPU, NBEAL2, OSTM1, HDAC10, TOR1AIP1, VRK3, SNX29, AFF1, ATRX, CXCL3, DENND4C,
ANTXR2, NCK2, ALCAM, UBR1, BNIP2, AKAP13, AUTS2, MYH9, KPNA2, EML3, PHKA1, RAD18, ANAPC4, USP10, GATAD2A, CDC50A, NDUFB2, PHF21A, TRIP11, GCFC2, GLMN, AFF4, UBXN2B, ZCCHC24, DENND1A,
RMDN3, ZNF148, NRBP1, CCT2, CRIP2, VAMP7, RSF1, SNRNP200, GRAMD1A, SLC4A2, CD2AP, CD14, SCAP, MDM2, LPP, CLCN6, NELFE, SCAF1, CCDC120, FRA10AC1, RPL22L1, LCK, HERC1, SAMD4B, MYEF2,
IKZF2, F8WCA3_HUMAN, CLN6, ACOT13, GTF3C5, PUS7, RNF8, CCNT1, KIF2C, MFSD6, MFAP1, STK17B, NCBP2, P2RY8, USP5, ATXN2, PINX1, DDI2, SIT1, PRNP, MLX, GAK, LUC7L3, VPS13C, CISD2,
ARL6IP4, H1-10, PAXBP1, CCNE2, NFIA, RPS6KA3, RAB11B, RAD23A, CSE1L, PWP2, CAD, WASF2, HNRNPM, CACNA2D2, GCH1, MPP2, NOAZFP, JAK3, ADGRL1, PRKD2, CDC23, PHF12, H4C8, GIMAP4, PTPN23,
BAG4, TLE2, ARHGAP17, INTS1, DVL2, SNX16, NRDC, NTMT1, MACROH2A1, DHCR7, PHF10, ARFGAP3, ZNF609, GTF2I, SRSF2, ITGAE, BICD2, DCP2, STX10, FERMT2, ASXL2, CAAP1, BLOC1S3, MAP3K3, GPBP1L1,
UIMC1, TBC1D9B, DCTN2, UBASH3A, MAP1A, PGRMC1, GINS2, SMARCE1, PHF20, ASXL1, CORO7, NFIC, TCOF1, EML4, H4C9, FAM171A2, MTBP, E2F1, ANKS6, KMT5C, RAB8B, ETV6, SP110, RGS14, MTCH2,
PRR11, SLC38A2, GOLGA8B, CHMP5, NAA38, TUSC2, UBL4A, DYRK1A, CPEB1, PLEKHA5, PDZD7, SLC12A7, SFXN1, ITSN2, FUS, ATP2A2, PRP4K, DDX24, OGA, ERCC6L, FAF1, H4C14, ZFAND2B, TOP2B, BTN3A3,
NDUFV3, DHX34, MTMR9, SSBP1, IKBKB, PHB1, FLII, DNAJC1, SENP7, UTP14A, SCRIB, SAP30BP, DHX30, ACAA1, CABLES2, RB1CC1, XRCC1, ACAP2, ARL8B, IGF2R, SPAST, TFE3, NUP205, SIK3, GIT1,
KAT6A, LRBA, CASC3, RAB1B, RFFL, CLDND1, PRPF40A, DCAF1, RAB14, SSH2, EGR1, RNF214, P2RX5, TWF2, ARHGAP9, DNAJC5, C19orf47, TUBGCP3, XKR8, TUBB6, HNRNPC, HIVEP2, BYSL, TMOD3, GTF3C2,
LIN37, STAM2, TCF12, ARID4A, VIRMA, ICAM5, CD74, CDC5L, BCAR3, TACC3, SMARCA5, MECP2, PIEZO1, PARG, SRPK1, USP15, RPL4, SNIP1, TSC22D4, HPGD, CEBPZ, GNB1, CD44, H4C6, DTD1,
DNTTIP2, XPO1, SIMC1, LY6E, ZC3H13, PDCD4, CDCA3, CDS2, UBFD1, DNAJC17, FBRSL1, CSTF3, TNRC6A, KHDC4, ZEB1, NELFA, RHBDL1, ELP3, MICAL3, NAA15, ERI1, TERF2IP, MAPKAPK5, PLA2G7, RPS5,
SLC25A11, MTUS1, EPRS1, LIG1, NUCB2, MAPK3, ALS2, SSBP2, MRGBP, DPF2, RAD9A, RPP38, PHACTR4, POLR3E, ARID1B, CLSPN, HTT, BTN2A1, SLAIN2, COA3, WNK2, PPP1R2, GRIK5, OIP5, RUBCN,
CEP170, PSMA5, PHF2, RAB21, CEP170B, DNPH1, MAP7D1, FCRLB, TENT2, PER1, EIF5B, SNTB1, VAMP5, TNRC6B, NIN, RCSD1, TESPA1, SNRPA, CLASRP, STK3, TRMT112, JUNB, GRK6, PURA, GTSE1,
TIAM1, GRIK3, MPC1, WDR24, WDR59, MGAT1, FNBP1, SUB1, KHDRBS1, ARID3B, BORA, VPS13B, STARD3NL, UBE2E2, LMNB2, MORC2, RRN3, MAP3K7, JUND, HMGXB4, TAMALIN, MYSM1, PHIP, ZNF521, SYNGR2,
XRCC6, ERC1, FBXO38, CTNNA1, SYDE2, KIF2A, NR2C2, NIFK, SULT4A1, EME1, SNX1, MACF1, SETD2, ALYREF, ADA, FUBP1, KLC3, SMAP2, TTC14, H4C15, MYCBP2, HCFC1, SMTN, AFF2, TPP2,
TNIP1, ARMC10, CD1C, BCL2L11, UTP20, STRN3, PPP3CC, RAD21, MCRS1, BLVRA, POP1, UPF3B, CBFA2T3, LTV1, EIF4EBP2, MACO1, ZNF687, KDM5A, CDK12, TICRR, XPO5, ARHGEF26, GIGYF2, POLM, GRAP2,
PSIP1, CLEC2A, UBA5, GLE1, NPM3, SNX17, SMARCA4, KMT2D, EMB, BCAS3, CD33, SETD1B, MPHOSPH10, SLC4A1AP, AHNAK, JUN, SERBP1, HIPK1, PRR12, PHRF1, PRXL2A, GGA1, FKBP5, DNAJC21, INSR,
CIT, SHC1, MED18, LEF1, PI4K2B, ZNF593, RBM7, MAP4K2, U2AF2

Term: blood cancer cell
The major forms of blood cancer are lymphoma, leukemia and multiple myeloma. They affect the way a body makes blood and provides immunity from other diseases.
Identifier: BTO:0000580
Child terms with annotated genes: lymphoma cell (217); leukemia cell (2436)
